Organism: Mus musculus
Source: Alliance of Genome Resources disease annotations
Evidence codes: IEA electronic annotation

Associated genes (1):
- Adgrg1 (adhesion G protein-coupled receptor G1): implicated via orthology, IEA based on ADGRG1 (Hsa)

Disease: complex cortical dysplasia with other brain malformations 14A
A complex cortical dysplasia with other brain malformations that is characterized by a global developmental delay with impaired intellectual development, motor delay, poor speech development, and early-onset seizures, often focal or atypical absence and that has material basis in homozygous mutation in the ADGRG1 gene on chromosome 16q21.
Identifier: DOID:0080922
Synonyms: BFPP; bilateral frontoparietal polymicrogyria; CDCBM14A; cerebellar ataxia with neuronal migration defect; complex cortical dysplasia with other brain malformations 14A, (bilateral frontoparietal)
Parent terms: is a autosomal recessive disease; is a polymicrogyria; is a complex cortical dysplasia with other brain malformations
